PMC9807641-41419 2022 5508 MOESM7 ESM.xlsx-DW Genes In LoVo Cells new-Table S3 Down-regulated Genes In DDX17 Deficient LoVo Cells
Homo sapiens, Enrichr library Rummagene signatures

Study: PMC9807641
Set type: gene sets mined from supplementary tables of open-access papers
Resource: https://rummagene.com/

Labelled down (278):
ABCC3, ABHD10, ACAD9, ACTL6A, AGO1, ALB, AMPD3, ANTXR1, AP1AR, APOM, ARAP3, ARHGAP18, ARPC3, ATAD2, ATL3, BAZ2B, BCL7A, BECN1, BLCAP, BRK1, BTC, CASP4, CASP5, CCDC24, CCDC9B,
CCSAP, CDC20B, CDC27, CDKN2C, CFAP157, CHRM5, CMPK1, CMTM6, CNFN, CNTD1, COL4A3, CPNE8, CREB3L2, CRYL1, CST6, CSTF2T, CTHRC1, CYBRD1, CYP27B1, CYP4V2, DAZAP2, DCAF6, DDX17, DDX6, DEK,
DENND2D, DHRS3, DHRS4, DHRS4L1, DHRS4L2, DMTN, DNPH1, DPM3, DTD2, DTX3L, DUT, DYRK2, DYRK4, DZIP1L, EBPL, ECI2, EEIG2, EFCC1, EFR3A, EID1, ELFN1, EPN3, EPO, ERGIC1, ESRP1,
EXOSC6, FADS2, FAIM, FAM111A, FAM120A, FCGBP, FGFBP1, FOS, FZD6, GALNT3, GATAD2B, GCAT, GDA, GDF11, GJB2, GNG10, GPX8, GSDMD, GTF2IRD2, GTF2IRD2B, H1-10, H1-2, H2BC13, H3C13, H3C14,
H3C15, H4C1, H4C11, H4C12, H4C13, H4C14, H4C15, H4C16, H4C2, H4C3, H4C4, H4C5, H4C6, H4C8, H4C9, HADHB, HCAR2, HCAR3, HFE, HIF1AN, HOXB7, HOXB9, HOXD8, HSBP1L1, HSD17B11,
HSD3B7, IL5, ITGB4, KDM1B, KDR, KRCC1, KREMEN1, LAMA4, LEKR1, LIN52, LONRF2, LRRC26, LRRK1, LSM14B, LYRM2, LYVE1, MAB21L2, MAGEE1, MALL, MAOB, MARVELD1, MBTPS2, MCIDAS, MCM7, MED31,
MFSD6, MGAT2, MIMS2, MLLT6, MME, MPC1, MRPL53, MSANTD4, MT1X, MT2A, MTMR4, MTTP, MYB, MYOM3, MZF1, NABP2, NDUFA1, NDUFB1, NIN, NIPA1, NLRC5, NPW, NQO1, NR1D2, NRIP1,
NRL, NUDT8, OAS3, OPLAH, PARD6A, PARP12, PDIK1L, PGRMC2, PHGDH, PHYH, PIGM, PIGP, PIGW, PIGY, PILRB, PLEKHA2, POGLUT3, POLE3, PPP1R18, PPP1R3E, PPP4C, PRAF2, PRMT6, PSME1, PTRH1,
PYURF, RAB26, RAB27A, RAB2A, RBM22, RBM43, RBP1, RDH5, RFX5, RGS3, RIN1, RNF141, RNF208, ROBO3, RPE65, RPS17, RSPO4, RTL6, RUFY4, SAMD10, SCNN1A, SCRN2, SEC23A, SERPINB6, SETD7,
SFXN2, SHC4, SHROOM1, SLAIN2, SLC16A9, SLC29A2, SLC50A1, SLC9A6, SMARCC2, SMU1, SPIN4, SPRYD4, SQOR, SRP9, SRPX, ST6GALNAC2, STXBP5L, SUV39H1, SYP, TCEAL9, TERF2IP, TFAP4, TLK2, TM7SF2, TM9SF3,
TMC5, TMEM125, TMEM129, TMEM154, TMEM200B, TMEM221, TMEM238, TPH1, TRERF1, TRIM38, TRUB1, TSEN34, TSPYL4, TXNRD3, TYMP, UBE2L6, UFC1, VAMP3, WDR72, ZBED3, ZBTB1, ZC3HAV1L, ZFP1, ZIC5, ZNF280D,
ZNF771, ZP1, ZYG11A
